Organism: Homo sapiens
Source: Harmonizome dataset CTD Gene-Chemical Interactions
Set type: chemical
Association: gene-chemical associations by manual literature curation
Measurement: association by literature curation

Genes (1):
NFE2L2

Gene list: dazomet
A dithiocarbamic ester that is 1,3,5-thiadiazinane with a thione moiety at position 2 and in which the hydrogens attached to the nitrogens are replaced by methyl groups. A fungicide, herbicide and nematicide, it is used prior to sowing or planting for the control of soil fungi, nematodes, bacteria and germinating weeds, and as fumigant for poultry litter and eggs to control Salmonella. It is a non-ozone-depleting alternative to methyl bromide. (Chemical Entities of Biological Interest Ontology, CHEBI_75212)
Link: http://ctdbase.org/detail.go?type=chem&acc=C012864
